rhabdoid tumor predisposition syndrome 1
Caenorhabditis elegans, Alliance of Genome Resources disease annotations

A rhabdoid tumor predisposition syndrome that has material basis in heterozygous germline mutation in the SMARCB1 gene on chromosome 22q11.

Identifier: DOID:0070618
Synonyms: Brain Tumor, Posterior Fossa, of Infancy, Familial; RTPS1
Parent terms: is a rhabdoid tumor predisposition syndrome
Evidence codes: IEA electronic annotation

Associated genes (1):
- snfc-5 (SWI/SNF Subunit INI1 DNA binding domain-containing protein): implicated via orthology, IEA based on SMARCB1 (Hsa)
